Disease: infective endocarditis
Species: Homo sapiens
Database: Rat Genome Database disease ontology annotations
Description: An endocarditis that is characterized by inflammation of the endocardium caused by infectious agents.
Identifier: DOID:0060000
Synonyms: infective endocarditides
Parent terms: is a endocarditis; is a bacterial infectious disease; is a fungal infectious disease
Evidence codes: IAGP association of genotype and phenotype

Genes annotated directly (1):
- TLR6 (toll like receptor 6): susceptibility, IAGP PMID:25213166
